GO term: rRNA (guanine-N7)-methylation
Species: Saccharomyces cerevisiae S288C
Database: Gene Ontology annotations
Description: The addition of a methyl group to the N7 atom in the base portion of a guanine nucleotide residue in an rRNA molecule.
Identifier: GO:0070476
Parent terms: is a RNA (guanine-N7)-methylation; is a rRNA base methylation
Aspect: biological process
Evidence codes: IEA electronic annotation; IMP mutant phenotype; NAS non-traceable author statement

Genes annotated directly (2):
- BUD23 (18S rRNA (guanine1575-N7)-methyltransferase): involved in, IMP PMID:18332120; NAS PMID:22493060; IEA
- TRM112 (RNA methylation protein TRM112): involved in, IMP PMID:22493060; NAS PMID:22493060

Complexes and other annotated entities (1):
- BUD23-TRM112 methyltransferase complex: involved in, NAS PMID:22493060
